Organism: Caenorhabditis elegans
Source: WormBase anatomy annotations

Genes expressed here (22):
- acr-16 (Acetylcholine receptor subunit alpha-type acr-16): WBPaper00038246
- ccpp-1 (Cytosolic carboxypeptidase 1): WBPaper00040278
- cysl-1 (Cysteine synthase 1): WBPaper00040881
- egl-5 (Homeobox protein egl-5): WBPaper00003426
- etr-1 (RRM domain-containing protein): WBPaper00003747; WBPaper00038444
- fli-1 (Protein flightless-1 homolog): uncertain, WBPaper00030927
- gsa-1 (Guanine nucleotide-binding protein G(s) subunit alpha): WBPaper00002864
- lev-11 (Levamisole resistant protein 11;Tropomyosin;Tropomyosin isoforms a/b/d/f;Tropomyosin isoforms c/e): WBPaper00002237
- mab-23 (DM domain-containing protein mab-23): uncertain, WBPaper00005463
- myo-3 (Myosin-3): uncertain, WBPaper00001014
- plx-1 (Sema domain-containing protein): WBPaper00013415
- rig-6 (Contactin rig-6): WBPaper00041705
- smp-1 (Sema domain-containing protein;Semaphorin-1A): WBPaper00005258
- tni-3 (Troponin I 3): WBPaper00006358
- unc-103 (Cyclic nucleotide-binding domain-containing protein;Potassium voltage-gated channel unc-103): uncertain, WBPaper00027020
- unc-15 (Paramyosin): uncertain, WBPaper00001014
- unc-29 (Acetylcholine receptor subunit beta-type unc-29): WBPaper00038246
- unc-38 (Acetylcholine receptor subunit alpha-type unc-38): WBPaper00038246 | uncertain, WBPaper00029114
- unc-45 (UNC-45/Cro1/She4 central domain-containing protein): WBPaper00003891
- unc-63 (Acetylcholine receptor subunit alpha-type unc-63): WBPaper00038246
- unc-68 (Ryanodine receptor): uncertain, WBPaper00005595
- unc-7 (Innexin;Innexin unc-7): WBPaper00047129

Structure: gubernacular erector muscle
Identifier: WBbt:0005824
Parent terms: is a gubernacular muscle
